Disease: Autosomal dominant Kenny-Caffey syndrome
Species: Homo sapiens
Database: Orphanet rare diseases and associated genes
Description: A rare, primary bone dysplasia characterized by severe growth retardation, short stature, cortical thickening and medullary stenosis of long bones, delayed closure of the anterior fontanelle, absent diploic space in the skull bones, prominent forehead, macrocephaly, dental anomalies, eye problems (hypermetropia and pseudopapilledema), and hypocalcemia due to hypoparathyroidism, sometimes resulting in convulsions. Intelligence is normal.
Identifier: ORPHA:93325
Parent terms: is a Kenny-Caffey syndrome

Associated genes (1):
- FAM111A (FAM111 trypsin like peptidase A): disease-causing germline mutation(s), PMID:23684011
